microRNA set: mir-613
Organism: Homo sapiens
Source: miEAA, miRBase Family precursor

microRNAs (1):
- hsa-mir-613
